Organism: Rattus norvegicus
Source: Rat Genome Database disease ontology annotations
Evidence codes: ISO sequence orthology

Genes annotated directly (2):
- Gclc (glutamate-cysteine ligase, catalytic subunit): ISO from CTD PMID:12598062
- Gpc3 (glypican 3): ISO PMID:19733558

Further genes annotated to more specific terms (3):
F3, Phactr1, Smad3

Disease: Coronary Vessel Anomalies
Malformations of CORONARY VESSELS, either arteries or veins. Included are anomalous origins of coronary arteries; ARTERIOVENOUS FISTULA; CORONARY ANEURYSM; MYOCARDIAL BRIDGING; and others.
Identifier: DOID:9000018
Synonyms: Coronary Vessel Anomaly
Parent terms: is a congenital heart disease
Child terms with annotated genes: Spontaneous Coronary Artery Dissection (3)
